GO term: plasma membrane lactate transport
Species: Drosophila melanogaster
Database: Gene Ontology annotations
Description: The directed movement of lactate across a plasma membrane.
Identifier: GO:0035879
Synonyms: lactate plasma membrane transport
Parent terms: is a lactate transmembrane transport
Aspect: biological process
Evidence codes: IDA direct assay

Shown not to apply (1):
- hrm (hermes): involved in, IDA PMID:30318245
